Organism: Homo sapiens
Source: Harmonizome dataset COMPARTMENTS Curated Protein Localization Evidence Scores
Set type: cellular component
Association: protein-cellular component associations by integrating evidence from manual literature curation
Measurement: association by literature curation

Genes (40):
EFNA5 GGTLC3 GGTLC1 FOLR2 GGT5 HYAL2 GGT7 GGT6 GGT1 GGT2P FOLR1 GGTLC2 ULBP2 GGTA1P MDGA1 PARD3 TREH CD59 PKHD1 ULBP1 RTN4RL1 RTN4RL2 ULBP3 GAS1 RHBG
NTNG1 NTNG2 LYPD3 CA4 GPIHBP1 CD160 MELTF EFNA1 RGMB GP1BA CD2 THY1 CD48 PRSS42P GPC3

Gene list: anchored component of plasma membrane
The component of the plasma membrane consisting of the gene products that are tethered to the membrane only by a covalently attached anchor, such as a lipid group, that is embedded in the membrane. Gene products with peptide sequences that are embedded in the membrane are excluded from this grouping. (Gene Ontology, GO_0046658)
